chromatin DNA binding
Candida dubliniensis CD36, Gene Ontology annotations

Binding to DNA that is assembled into chromatin.

Identifier: GO:0031490
Parent terms: is a DNA binding; is a chromatin binding
Child terms with annotated genes: chromatin insulator sequence binding (4)
Aspect: molecular function
Evidence codes: IEA electronic annotation

Genes annotated directly (1):
- CD36_16230 (uncharacterized protein): enables, IEA

Further genes annotated to more specific terms (4):
- TFC4 (transcription factor TFIIIC subunit)
- CD36_44210 (transcription factor TFIIIC subunit)
- CD36_10240 (transcription factor TFIIIC subunit)
- CD36_41800 (transcription factor TFIIIC subunit)
